microRNA set: regulation of protein localization to nucleolus
Species: Mus musculus
Database: miEAA, miRPathDB GO Biological process mature

microRNAs (3):
mmu-miR-222-3p, mmu-miR-1a-3p, mmu-miR-206-3p
